Organism: Rattus norvegicus
Source: Reactome, Enrichment Map gene sets
Note: members projected from human orthologs

Genes (11):
Sqstm1, Irak1, Ubc, Ngf, Rps27a, Nfkbia, Ikbkb, Traf6, Ngfr, Ubb, Ubbl1

Pathway: NF-kB is activated and signals survival
Identifier: R-RNO-209560.1
